# interleukin-19-mediated signaling pathway

Organism: Canis lupus familiaris
Source: Gene Ontology annotations
Aspect: biological process
Evidence codes: IEA electronic annotation

The series of molecular signals initiated by interleukin-19 binding to its receptor on the surface of a target cell, and ending with the regulation of a downstream cellular process, e.g. transcription.

Genes annotated directly: involved in, IEA (4):
- IL20RB (interleukin 20 receptor subunit beta)
- IL19 (interleukin 19)
- STAT3 (signal transducer and activator of transcription 3)
- JAK1 (Janus kinase 1)

Identifier: GO:0140854
Synonyms: IL19-mediated signalling pathway
Parent terms: is a cytokine-mediated signaling pathway
